Pathway: NAD de novo biosynthesis
Species: Saccharomyces cerevisiae
Database: YeastCyc, ConsensusPathDB

Genes (10):
- BNA1 (3-hydroxyanthranilate 3,4-dioxygenase)
- BNA2 (dioxygenase BNA2)
- BNA3 (kynurenine--oxoglutarate transaminase)
- BNA4 (kynurenine 3-monooxygenase)
- BNA5 (kynureninase)
- BNA6 (nicotinate-nucleotide diphosphorylase (carboxylating))
- BNA7 (arylformamidase)
- NMA1 (nicotinamide-nucleotide adenylyltransferase NMA1)
- NMA2 (nicotinamide-nucleotide adenylyltransferase NMA2)
- QNS1 (glutamine-dependent NAD(+) synthetase)
